Other disorders of gallbladder
Homo sapiens, Enrichr library PheWeb 2019

Set type: genes mapped to variants associated with a trait
Resource: http://pheweb.sph.umich.edu/

Genes (18):
ANKRD50 BCL2L14 C9orf85 CEMIP2 CNOT2 DUSP14 DUSP4 KCNMB4 LRP6 MAP3K7 PMP22 SEMA3G SFMBT2 SYNRG TAFA5 USH2A USP12 VDR
